negative regulation of cellular response to hepatocyte growth factor stimulus
Rattus norvegicus, Gene Ontology annotations

Any process that stops, prevents or reduces the frequency, rate or extent of cellular response to hepatocyte growth factor stimulus.

Identifier: GO:2001113
Synonyms: negative regulation of cellular response to HGF stimulus
Parent terms: is a negative regulation of cellular response to growth factor stimulus; is a regulation of cellular response to hepatocyte growth factor stimulus
Regulates: negatively regulates cellular response to hepatocyte growth factor stimulus
Aspect: biological process
Evidence codes: IEA electronic annotation; ISO sequence orthology

Genes annotated directly (1):
- Adamts12 (ADAM metallopeptidase with thrombospondin type 1 motif, 12): involved in, IEA; ISO
